akap7
Homo sapiens, Harmonizome dataset GeneRIF Biological Term Annotations

A kinase (PRKA) anchor protein 7. This gene encodes a member of the A-kinase anchoring protein (AKAP) family, a group of functionally related proteins that bind to a regulatory subunit (RII) of cAMP-dependent protein kinase A (PKA) and target the enzyme to specific subcellular compartments. AKAPs have a common RII-binding domain, but contain different targeting motifs responsible for directing PKA to distinct intracellular locations. Three alternatively spliced transcript variants encoding different isoforms have been described.[provided by RefSeq, Apr 2011] (NCBI Entrez Gene Database, 9465)

Set type: biological term
Association: gene-biological term associations from literature-supported statements describing functions of genes
Measurement: association by literature curation

Genes (3):
AKAP7, PRKCA, PRKCB
